Gene list: colorectal cancer cell line
Species: Homo sapiens
Database: Harmonizome dataset TISSUES Text-mining Tissue Protein Expression Evidence Scores
Set type: tissue
Association: protein-tissue associations from automated text-mining of biomedical literature
Measurement: association by text-mining

Genes (1641):
ABCB1, CALCOCO2, CASP3, TP53, SI, CDH1, OCLN, AKT1, BAX, TOP1, CCND1, TYMS, TJP1, PTGS2, CDKN1A, ANXA5, TNFSF10, MUC2, HRAS, KRAS, NRAS, ABCG2, BIRC5, CASP8, CDX2,
EGFR, HNF4A, PARP1, ABCC3, CXCL8, CASP9, TNF, CLDN1, CA7, ABCC2, CYP3A4, IL1B, BCL2L1, CLDN7, SLC15A1, JUN, FURIN, MLH1, NPC1L1, VDR, MRPS7, CDK2, NR1I2, MMP7, CHEK1,
DPP4, SRC, CLDN4, PROM1, NQO1, MMP2, APOB, FN1, HDAC9, CCNB1, CDK4, TYMP, CD44, APC, MMP9, H2AX, NFKBIA, ALPI, TFF3, ALPG, ALPP, ALPL, CDX1, MTOR, XIAP,
MUC1, PPARG, CTNNB1, LCT, SLC36A1, SLC11A2, NTS, UGT1A1, TNFRSF10B, ODC1, HNF1A, UGT1A6, MUC5B, CEACAM5, GSTA1, SLC35A2, SMAD4, SYNE1, PIGR, CYP1A1, CFTR, STAT3, MSH2, B3GAT2, TF,
EPCAM, DNMT1, SLCO2B1, SLC16A1, FASLG, TGFB1, FTH1, ICAM1, GSTA2, ALB, VIP, CDK1, PPIG, AXIN1, GSTA4, INS, CCL20, IGF1R, UGT1A9, DNMT3B, AHR, CDC25C, NOX1, GSTA3, LPA,
VEGFA, SLC10A2, FTL, UGT1A10, PCNA, NR1H4, CAT, SELE, CEACAM1, TFRC, HDAC1, UGT1A8, TLR5, ERBB2, RAC1, CA9, LGR5, HIF1A, C19orf48P, ABCC1, RAC3, CEACAM6, MAPK8, LOX, LGALS7,
MUC3A, AURKB, IGHV3-30, H3-7, H3-3B, H3-3A, GPX2, HSPA4, MET, SLC2A2, DIABLO, TLR4, ABCC4, HEPH, GAST, CASP7, ZHX2, CSN1S1, PIK3CA, UGT1A5, HSP90AA1, MTTP, STAT1, MAPK3, FLT1,
UGT1A7, PXN, GSTP1, DEFB4A, UGT1A3, ENPP7, IFNA1, MAPK14, CCKBR, APOA1, LTF, PTEN, MYLK, SOD2, CDKN2A, GSK3B, TOB1, CDC42, IL6, IGF1, UGT1A4, ANPEP, EIF2AK3, MYC, CAV1,
MCRIP2, AIFM1, PTPA, NTSR1, SLC26A3, CLDN3, ABCA1, CDKN1B, FOS, CYBRD1, ZEB1, DNTT, SLC46A1, SLC5A6, CTNND1, TNFRSF1A, DPYD, SREBF2, PPARA, SLCO1B3, KDR, TRPV6, ZBTB10, MVP, PCSK6,
KLF4, TSPO, MIR145, ATM, CRYZ, PCSK7, RGS19, CD55, LEF1, DNAH8, APOA4, GPX1, MYLK3, TLR2, SLC25A26, GLB1, F2RL1, CDC25A, MGMT, FADD, GAPDH, CXCR4, SRSF1, TAP1, SAT1,
GPX4, TIAM1, DECR1, SLC40A1, CDH17, PLAU, NHERF2, ERBB3, HNF1B, MARVELD2, ITGA2, CD79A, NOXA1, JUP, TNIK, AK6, HMGCR, IL2, RNGTT, UPP1, PLK1, GATA6, SLC2A1, ACTB, AXIN2,
TCN2, FABP6, RBP2, XAF1, MSH6, CD86, PBK, TFF2, NR1I3, CSK, ACTG1, CSE1L, AREG, FABP2, BCL2L11, S100G, GSTT2, BIRC2, MX1, ERCC1, TERT, SLC22A1, AKR1B1, GSTT2B, NHERF1,
BCL2, CXCL10, CDK6, ST6GAL1, RHAG, SLC19A3, WNT3A, IGFBP2, MUC12, SP1, GPX5, ESR2, PRKDC, F2, TOLLIP, RB1, KRT20, SLCO1B1, HMOX1, IRF1, SLC2A5, CYP1A2, BIRC7, SCARB1, ALOX5,
TXN, STX3, HAMP, MGAT5, TJP2, ANG, IGFBP7, BSG, CEL, ITGB4, CYP24A1, KRT23, KRT18, HGF, RELA, IGF2, MUC4, ESR1, PDCL2, EZR, TOP3A, CD24, SULT1A1, SLC6A6, NFIB,
KHSRP, ATF3, SMAD2, STAT6, TJP3, ENDOG, PTPN12, BECN1, CHKA, CDCP1, CBS, MSH3, NUAK1, SLC9A3, SLC39A4, SLC19A2, MIR21, CCND3, TXNRD1, PTPN13, SULT1A4, DACH1, FMNL2, SEBOX, TNS4,
PRDX5, CBL, IL4, FOLR1, RUNX3, APAF1, HDAC2, SELENOS, IFNB1, IL17C, PTGER4, IL1A, NFIA, TFIP11, ST14, APOC3, MYO5B, GSTM2, MUC6, TCF7L2, LAP3, MIR221, PTPRD, CCL2, UGT2B7,
NOS2, PRODH, GDF15, SLC30A5, NFE2L2, SLFN12, FASN, SLCO1A2, NFIC, NFIX, KEAP1, PDCD4, LGALS4, SENP2, HPGD, ITGA9, RXRA, TIMP1, DDIT3, GRPR, LY96, XRCC6, TIMP2, LEP, LGALS3,
DUT, PTPN11, SOAT2, ZNF304, FSCN1, LAMP1, TRMT9B, ETS1, F11R, S100A4, GPR35, SLC5A11, MAP4, SST, MIR192, HSPD1, CD4, FUT3, NOD2, DKK4, IGFBP4, CXCL12, DTX1, TFF1, SLC23A1,
MS4A12, ABCG8, ANXA2, KRT8, ITGB1, JAK2, LTBR, AURKA, SMUG1, IGFBP3, CSF2, LALBA, EGR1, GRP, PSMC6, CALM3, CBLIF, SNX1, CALM2, TGFBR2, IGFBP6, CHPF, CDH22, CALM1, ITGB6,
BBC3, AKR1C1, STX2, IKBKB, MAPK9, HAS3, TLCD5, DHFR, PMS2, SULT1C3, KLF5, ILK, CLDN8, DKK1, IL13, MIR215, PHB2, TLR3, NR3C1, ABCG5, XBP1, PDZK1, CASR, CYP27B1, FPGS,
ACSL5, SLC60A2, TNFRSF10A, ELANE, GADD45A, MIR32, ST3GAL1, VEGFC, HDAC8, STX1A, PAK1, UCK1, PRF1, FGF7, VCL, UCKL1, MDM2, HPGDS, FGF19, ATP7A, EIF4EBP1, ATF4, NOTCH1, TK1, MMP10,
PRDX1, MUC17, FXYD3, ADHFE1, CASP2, BIRC3, SLC30A1, CARD17P, CD58, SULT1A3, SPIDR, SLC16A5, PPARD, CTSD, CYP2D7, OSGIN2, GLDN, CAPZA1, TSPAN8, MIR133B, RARB, CASP4, AKR1B10, VCAM1, EEA1,
MGAM, CYP2D6, ACTA1, SLC39A1, CDK2AP1, CYP1B1, HLA-A, BNIP3L, MYD88, CRB3, UCK2, F3, CTSB, SFN, NOXO1, LRRC25, HFE, MMP1, BNIP3, SPINK1, UGT2B4, HDAC3, PMS1, CAMP, HK2,
CTU1, PLS1, FGFR2, GCSH, BCL9L, PCSK9, MFGE8, GSTA5, MRE11, SOCS3, SLC1A5, ADRA2A, ANAPC10, TNFRSF12A, P2RY2, M6PR, POR, HSP90B1, PAOX, GUCY2C, SLC26A6, UMPS, SLC34A2, WIF1, SARS1,
YES1, GATA5, BAK1, EPHB2, WEE1, RPS6KB1, MAN1A1, MEP1A, CLDN2, LPAR2, CLIC1, GPRASP3, DCK, CERS6, CDH2, LRATD2, JUND, ST8SIA2, FBXO17, XPO1, MIR22, CAB39, SNAI1, FGF2, IFNGR1,
AQP3, XAGE1B, TGM2, CREB1, HINT1, TNNI3, PNLIP, H4C3, H4C2, H4C1, H4C6, H4C5, H4C4, H4C12, H4C11, H4C9, H4C8, H4C15, H4C14, ZRANB1, H4C13, H4C16, WNT5A, ABCB4, DNAJB7,
CXADR, SLC25A16, TNS1, CGN, CYP2B6, SREK1IP1, PI3, SYMPK, NUP58, CYP2C19, GUK1, SESN1, NHERF4, MIR137, RBCK1, CANX, RHOB, AMD1, LASP1, CDC25B, CD320, SLCO3A1, HPSE, FGFR4, MAPT,
TYRO3, RNASEH2A, DIS3, TGFB2, AKR1C2, CCNB1IP1, MAP7, GSR, TMEM8B, EPHA2, NKD2, HBA1, HMGA2, BUB1B, CCR6, B2M, ST3GAL3, STARD7, COMMD10, SDC2, GLI1, DLC1, FOXM1, LGALS1, CYP2C9,
MYLK4, RPUSD2, MAP2, SELP, IL32, HDAC11, CES1, HBA2, EIF4E, ENSA, NCAM1, BCL9, ATP8B1, TLR9, ACE2, MSN, SLC6A4, GUSB, AKT2, FUT1, ITGB8, FOLR2, TCFL5, AKR1C4, COL18A1,
CD82, SLC31A1, ATR, CLEC19A, SUMF2, SYTL5, YWHAE, NPR1, SSUH2, FCGRT, SMPD1, GART, TNFRSF10D, SIRT1, REG4, SIAH1, NMT1, ITGAL, OLFM4, WNT1, SOX2, ROCK1, IER5L, BMI1, ABCC13,
GPR180, CXCL1, PKM, SNAP23, PRDM2, SMAD3, AKAP12, ARHGDIB, FZD10, SLC52A3, PINX1, LGALS3BP, ACE, ATF2, LRRC24, GPR39, MIR31, PPP2CA, RIN1, ITGB7, KCNN4, MTDH, HPD, RAD51, PKN1,
GCG, SPN, USF1, MX2, PRKAR2B, INSR, PTPN1, PUF60, CDK15, PLCG1, SLC27A4, SPINT1, MARVELD3, MYO18B, SULT1C2, USF2, RPTOR, LAMP2, TCN1, ARHGEF1, DUOX1, TRRAP, MIR214, ARSH, GLS,
ENC1, CLDN5, ZSCAN18, C2orf68, RAD50, SLC30A4, CASP6, ADSL, STC1, TRPV5, PLG, ATG16L1, ANAPC5, GLI2, PLAAT2, PGLYRP3, SLC29A1, LTB4R, GATA4, HSD17B6, FRAT1, EIF2S1, GPLD1, SMS, IFNA2,
CBR3, HECA, ANGPTL4, NDUFA13, CADM1, GAL3ST2, PITRM1, RDX, TNC, KIAA0753, ZDHHC1, PTK2, MAP3K20, RET, BBS9, POU2AF3, HSPA9, PLA2G1B, LGALS9, FEM1B, CHST5, RIPK1, NUCLEOLIN, SELL, KRT19,
TP53TG3, FHL2, PCCA, SAP30BP, HSD11B2, S100A10, TMSB4X, RAB8A, TM7SF3, HBEGF, IL22RA1, IP6K3, STXBP2, PCBP4, SATB1, ATIC, GOT2, SPHK1, MT2A, CES2, HMX2, HNRNPM, TAGLN, CHFR, FAM161B,
SP4, CD80, TRIB3, RGPD1, CHRDL1, SPP1, APOA2, CFLAR, NBPF10, RNH1, REL, SELENOH, TPT1, EEF1A1, KLK14, MNX1, LYZ, ELAVL1, DVL1, ING1, BIK, TCF7, ABCG1, SNCG, ANXA4,
HMGB1, FUT2, SFRP2, TFB1M, CDC20, DUOX2, SULT1A2, POF1B, NOTO, BRCA1, DEFB1, ATG5, UGGT1, MFAP3L, GLS2, ACTN4, CXCR2, ADCY2, SLFN11, CDC16, GRB2, CTSS, SORT1, ITGA6, SCGB1D1,
ID2, PCDHGC3, CILK1, FLOT1, CDK7, SCNN1A, UHRF1, THBS1, ADA, CEACAM7, YBX1, CNR1, COLCA1, POU2AF2, GZMB, NR0B2, PCDHG@, CCNE1, FRMPD2, ELMO3, RAB22A, SLC5A1, EIF3B, CD46, FAM133A,
CD63, RPL29, SLC16A4, DR1, ROCK1P1, ETV4, ATP2C1, ODAD3, OGT, GPR162, SGK1, SERPINB1, TMPRSS4, TOX, SULT2A1, SLC15A4, ITGAV, SUMO1, CXCR1, ARL3, PTGES, RALBP1, NFKBIE, MST1, CP,
CDHR5, FOXF1, DNM2, PTHLH, TTYH2, HDGF, IL10, UFD1, CALR, B4GALNT2, IFNG, IMP3, RASSF1, MAP1LC3B, CEMIP, ASCL2, GCLC, FGFR3, GADD45B, USP22, PATJ, CALU, TUBB6, CPA1, TRIM41,
SKP2, B3GALT5, STON1, MAP3K21, RAC2, CCNB2, AGR2, JAK1, FGF1, DYRK1B, VANGL1, NDRG1, IQGAP1, HSF1, MLKL, CA4, ZEB2, UBN1, MIR17, MAP2K1, SDCBP2, CSGALNACT1, RECQL5, MAEL, PPP1R12A,
EPHB4, IL15, TNFRSF9, NDRG2, SAMD14, SENP1, LDHA, IPCEF1, CASK, DPY19L1, PYGB, SPANXB1, TKT, PYGL, IRAK2, RAB6A, SLC10A3, AFAP1L2, PLS3, KAT5, TNFRSF1B, PTP4A3, GIPC2, MIR15B, SEC23IP,
UGT2B15, TUBA1A, REPS1, EIF5A, CHI3L1, PYGM, GAA, SLC6A1, TFB2M, LAMB2, TNFRSF6B, FUBP1, KIF11, MED8, RNASE1, TOP2B, TYR, MT1G, MIR27B, ITGA1, RALA, SLCO6A1, CIAPIN1, SLC22A3, DHDH,
PPP1R15A, BRD8, POLI, CD34, LDLR, RNASET2, PRAG1, LMNB1, ONECUT1, MMP3, P4HB, RIPK3, CTRL, LCN2, SLC43A2, C3, DNMT3A, NDUFC2, AKR1C3, FGFR1, ABCB11, HGS, SDHAF2, SLC22A8, PYY,
DICER1, IGF2R, MUTYH, NANOG, CLPP, ERVW-1, HLA-B, HK1, RELB, RNF26, RETNLB, SLC52A1, PTGS1, LIN28B, NR5A2, SMO, USP5, SCNN1G, ST3GAL4, YPEL3, GTSE1, PRNP, ASCC3, KDM3A, YBX3,
ANGPT2, CDKN2B, CYP2C8, THSD1, ZNF148, WNT2B, UGT2A3, CALB1, H3-4, RPS6, PTGDR, STK31, DSG2, KHDRBS1, PAK4, COPS5, BAG1, SDC1, KDM4B, MGAT3, DEFA6, APOE, PDGFB, ATG7, IFT38,
SREBF1, CCNG2, RHOA, NPM1, PYCR1, APOBEC1, RRM2, NOCT, DDR1, ZDHHC9, CYTH2, KLRK1, ENO1, CCK, ADAM17, CD59, MBL2, ADAM19, ATF6, TEX2, DGCR8, APOL6, EPM2AIP1, LTA4H, CCND2,
ITGA5, CYP26A1, NANOS1, EEF2, PON2, CD226, WSB2, SDF4, ABCC5, ACTN1, PIK3R3, TBX1, APRT, MTSS1, DNAJB8, TCF4, AP3S1, MYO6, RCC1, ACO1, ALDH1A1, UGCG, CALB2, ERN2, P2RY4,
HSPA1A, SFRP1, FHIT, CTNNA1, SLC13A2, CXCL5, SEMA3F, BCKDHB, HDAC6, E2F3, UPRT, HNMT, TWIST1, CENPF, MYO9A, CREBBP, HSPA8, FAM13A, EZH2, BOC, RBP1, BCAT1, TPGS2, OMG, PTK6,
LGALS8, RGCC, MAP2K4, TCF12, WDR81, FUT4, TPM1, SLC9A1, UBE2Q1, UBE2Q2, ING5, ZNF703, BRAF, ING3, C1GALT1, BAG3, MIR26B, STRADB, GPA33, MCRS1, BTBD3, LPAR5, MELK, LPAR4, PLEKHG6,
CDC14B, RFC5, RNF125, TAF12, SEMA4F, NKD1, HHIP, HDAC4, UBE2H, SUFU, PGM1, EPHA1, RFC3, OSBPL1A, RFC4, MACC1, RAB2B, PSMA5, ATP2A3, ST6GALNAC1, SPINK4, TMPRSS15, NEK2, TRAK1, TNFRSF19,
PPP1R1C, CTPS2, SRPK1, ABCA2, MPP3, DKK3, GPR132, MAP3K1, RTEL1, GAL3ST4, BEST4, GAL3ST3, VSIR, NUBP1, NSL1, GRK5, CHMP2A, FGF18, GML, COX6B1, BRS3, ACKR3, MYBL2, DEAF1, MIR186,
CCNY, CTHRC1, RAB25, SIGLEC11, LMO7, ZBTB7A, TKTL1, AGFG1, KHK, ABCA10, MTO1, MARCKSL1, NPR2, STK3, PA2G4, GLI3, ZFYVE9, GSTM5, MEX3D, TP73, KDM4D, ABCA9, RHOBTB1, SLC6A14, SNX18,
GALNT1, PON3, SLC15A2, PDGFRL, CLEC4G, ONECUT2, B4GALNT3, HEMGN, LCP1, KIF23, STK26, GAGE12G, NEK8, RALY, ABCA6, CPA5, MIER1, FCGR3A, POLR3D, AGO2, MYL12A, MTMR3, ABCA5, KIF15, TRAPPC4,
GINS4, S100P, BARD1, PTP4A1, SEPTIN1, PSMD4, DNAJC10, CUX1, AKT3, RARS2, SASH1, HSP90AB1, SH3PXD2A, KLK6, MEPE, RAN, RFC1, E2F4, FCGR1A, FOXO4, EXTL3, ABCA8, VANGL2, S100A5, TIPIN,
RAP1B, LRRC3B, HAS2, KIFC1, C1GALT1C1, CEACAM8, PATZ1, TRADD, ERCC3, PIK3CG, NCF4, PSMD10, CPSF6, ALDH4A1, CALD1, HNRNPK, RGS11, SLC39A14, HLA-C, CREB3L4, VAV1, ARVCF, GLRX3, OXA1L, EPS8,
ZBTB16, B4GALT1, SCIN, MAP3K9, ACAP1, RPS19, BMF, ABO, EEF1D, RAP2A, BNIP2, VRK1, PSMB10, ANTXR1, TBPL1, CDK20, PAGE5, RAD17, RAB3IL1, PSAT1, TENT4A, SESN2, MGAT2, IL1R1, G3BP1,
RPL39, DDX6, NNAT, CPLX1, PALS1, NIPSNAP3B, RANGAP1, JAK3, CD164, MED17, ABCA7, PFAS, NLK, REPS2, JAG1, ITGA3, ELOVL4, BMPR2, NBL1, MMD, SCGB2A1, D2HGDH, LLGL2, TWNK, B4GALNT1,
FYN, CACYBP, PSMB3, TPX2, KCNH6, NBR1, CPLX2, DMBT1, SOX13, RPS27L, GPAM, MIR4315-2, MIR4315-1, IL18BP, DFFB, ATP1B1, CTSL, NAT1, ESRP1, GINS2, QRSL1, SERPINB5, RAB2A, FZD7, CTNND2,
GRIN3B, SMPD3, SHF, CSF2RA, PRPS2, NOG, SLC8A2, CHD1L, BMX, PARP2, KIF20B, HDC, BAMBI, GRIN1, H1-5, CHST14, CCT8, MYB, TUB, CNN1, TLE4, DNAJA4, ADAMTS15, TOM1L1, MIR93,
HOPX, TACR1, IGHA1, THAP11, ITGAX, SYNJ2BP, CCNH, NLRP9, RP9, GUCY2F, SFRP5, NPPC, PIP4K2B, CYP2F1, PSD, TNFAIP3, CAMK2N2, POU2F1, CRABP1, CHSY1, IL22RA2, RBL2, SP3, SLC16A3, HACD3,
CXCL9, EHD2, RUVBL2, CELF2, MCC, PTTG1, LGALS7B, HMGB2, MLLT1, RNF34, FBXO44, MIRLET7E, ADAMTS18, SELENOW, ITGB2, MED25, PAQR3, RANBP2, WDR83, OR10A4, E2F8, NELL2, SPANXA1, SPANXA2, EPS15,
EIF3E, RFX5, CHSY3, TP53AIP1, SERTAD1, AP1M2, BAD, ST3GAL2, MYT1, ECRG4, BOK, PPAN, SAMD9L, SRM, XAGE2, FBXW11, AMBRA1, SLC6A13, TEX15, ADGRG6, AP2M1, EPB41L4A, FBXL15, VCX, IK,
TRPM1, VDAC1, VCX2, PCOLCE, H3C7, H3C8, H3C4, H3C12, H3C11, H3C2, ZBTB4, GSN, HYCC1, CTCF, VCX3B, PASK, USHBP1, CHD7, DOCK1, NEURL1, GNGT1, PLEKHO1, MED19, VCX3A, PIK3C3,
GIPC3, CDC73, TNFRSF25, LPO, LYPD3, CTSA, AHRR, SNPH, HELZ, PDCD2, CEACAM3, LGMN, MSI2, INSL6, NFE2L3, H3C6, DUSP10, SERPINB8, GGA2, FOXN1, NOD1, PHLPP2, RBMX, WNT8B, GRM8,
BATF2, RPL3, CORIN, H3C3, DDX3X, H3C10, HDAC10, ATP6V1C1, APCDD1, SAMD9, NME3, LEPR, NME4, CAPG, USH1C, TFPI
